NONHSAG038454
Homo sapiens, miEAA, NPInter mature

microRNAs (5):
hsa-miR-216a-3p, hsa-miR-28-3p, hsa-miR-3139, hsa-miR-4735-5p, hsa-miR-708-3p
